Organism: Candida parapsilosis CDC317
Source: Gene Ontology annotations
Aspect: biological process
Evidence codes: IEA electronic annotation

Genes annotated directly (1):
- FAS2 (trifunctional fatty acid synthase subunit): acts upstream of or within, IEA

GO term: palmitic acid biosynthetic process
The chemical reactions and pathways resulting in the formation of palmitic acid.
Identifier: GO:1900535
Parent terms: is a long-chain fatty acid biosynthetic process
